Compounds and their targets, Probes & Drugs
Organism: Homo sapiens

PIMARIC ACID: CYP2C19 (biochemical pActivity 5.1); LEF (biochemical pActivity 4.9); CYP2C9 (biochemical pActivity 5.2)
PD230658: CYP2C19 (biochemical pActivity 5.15); CYP2C9 (biochemical pActivity 4.9); CYP1A2 (biochemical pActivity 5.55)
CCX-354: CYP2C19 (biochemical pActivity 5.22); KCNH2 (biochemical pActivity 4.8); CCR1 (cellular pActivity 8.32)
WAY-350916: CYP2C19 (biochemical pActivity 5.3); CYP3A4 (biochemical pActivity 4.8)
PD232527: CYP2C19 (biochemical pActivity 5.35); AMPC (biochemical pActivity 5.45)
PD128632: CYP2C19 (biochemical pActivity 5.43); CYP3A4 (biochemical pActivity 6.01); HSD11B1 (cellular pActivity 8.51)
PD232094: CYP2C19 (biochemical pActivity 5.45); CYP3A4 (biochemical pActivity 5.15); CYP1A2 (biochemical pActivity 4.4)
PD226974: CYP2C19 (biochemical pActivity 5.45); HPGD (biochemical pActivity 4.5); CYP2C9 (biochemical pActivity 5.45)
CRESOL: CYP2C19 (biochemical pActivity 5.5); CYP1A2 (biochemical pActivity 5.3)
Asarinin: CYP2C19 (biochemical pActivity 5.5); CYP2D6 (biochemical pActivity 4.8); CYP2C9 (biochemical pActivity 5.4; cellular pActivity 5.17)
NOOTKATONE: CYP2C19 (biochemical pActivity 5.8)
PD011669: CYP2C19 (biochemical pActivity 5.8); CYP2D6 (biochemical pActivity 6.3); CYP1A2 (biochemical pActivity 5.1)
PD134446: CYP2C19 (biochemical pActivity 5.85); FGFR3 (biochemical pActivity 7.72); CYP3A4 (biochemical pActivity 5.6)
PD225908: CYP2C19 (biochemical pActivity 6.0); CYP1A2 (biochemical pActivity 6.2); CYP2C9 (biochemical pActivity 5.25)
PD084320: CYP2C19 (biochemical pActivity 6.0); CYP2C9 (biochemical pActivity 6.3); PLK4 (biochemical pActivity 8.31)
PD011860: CYP2C19 (biochemical pActivity 6.0); CYP2D6 (biochemical pActivity 5.9)
NPD-2975: CYP2C19 (biochemical pActivity 6.38); CYP1A2 (biochemical pActivity 6.8)
ACPT-I: CYP2C19 (biochemical pActivity 6.4); CYP2D6 (biochemical pActivity 4.6); CYP2C9 (biochemical pActivity 5.2)
TGR5 Receptor Agonist: CYP2C19 (biochemical pActivity 6.5); CYP3A4 (biochemical pActivity 5.9); GPBAR1 (biochemical pActivity 7.5; cellular pActivity 7.15)
(±)-N-3-Benzylnirvanol: CYP2C19 (biochemical pActivity 6.58)
(S)-(+)-N-3-Benzylnirvanol: CYP2C19 (biochemical pActivity 6.68)
TES-991: CYP2C19 (biochemical pActivity 7.0); ACMSD (biochemical pActivity 8.41; cellular pActivity 8.3)
PD189465: CYP2C8 (biochemical pActivity 4.19); EPHX2 (biochemical pActivity 8.3; cellular pActivity 5.55)
ALG-001075: CYP2C8 (biochemical pActivity 4.31)
DWK-1339: CYP2C8 (biochemical pActivity 4.5)
PD193859: CYP2C8 (biochemical pActivity 4.6)
 6.alpha.-hydroxy Paclitaxel: CYP2C8 (biochemical pActivity 4.67)
Gemfibrozil 1-O-β-glucuronide: CYP2C8 (biochemical pActivity 4.7)
BMS-986251: CYP2C8 (biochemical pActivity 4.8); RORC (biochemical pActivity 7.62; cellular pActivity 7.92)
compound 32 [PMID: 31638797]: CYP2C8 (biochemical pActivity 4.82); CYP2C9 (biochemical pActivity 5.0); RORC (inverse agonist; biochemical pActivity 9.03; cellular pActivity 7.62)
ANIDULAFUNGIN: CYP2C8 (biochemical pActivity 4.92); REP (biochemical pActivity 5.33); GSC1 (inhibitor; drug target)
JNJ-54175446: CYP2C8 (biochemical pActivity 5.02); P2RX7 (biochemical pActivity 8.1)
BAY-4931: CYP2C8 (biochemical pActivity 5.16); PPARG (covalent; biochemical pActivity 9.4; cellular pActivity 9.59)
S63845: CYP2C8 (biochemical pActivity 5.3); MCL1 (inhibitor; biochemical pActivity 8.92; cellular pActivity 8.0)
PD119113: CYP2C9 (biochemical pActivity 4.19)
AMG-193: CYP2C9 (biochemical pActivity 4.23)
MK-6892: CYP2C9 (biochemical pActivity 4.41); HCAR2 (agonist; biochemical pActivity 8.1; cellular pActivity 7.8)
DEXRABEPRAZOLE: CYP2C9 (biochemical pActivity 4.44)
ACT-1016-0707: CYP2C9 (biochemical pActivity 4.44); LPAR1 (antagonist; biochemical pActivity 8.54; cellular pActivity 8.51)
OMEPRAZOLE SULFONE: CYP2C9 (biochemical pActivity 4.46)
